Gene group: Actinins (ACTN)
Species: Homo sapiens
Database: HGNC gene groups
Description: References: PMID:26312134.
Identifier: HGNC group 1112
Parent terms: subgroup of EF-hand domain containing; subgroup of Spectrin repeat containing

Members (4):
ACTN1, ACTN4, ACTN2, ACTN3
